Organism: Homo sapiens
Source: Gene Ontology annotations
Aspect: molecular function
Evidence codes: EXP inferred from experiment; IBA biological aspect of ancestor; IDA direct assay; IEA electronic annotation; TAS traceable author statement

Genes annotated directly (2):
- ASPH (aspartate beta-hydroxylase): enables, TAS PMID:11007777; EXP PMID:11773073; IEA; IBA
- HIF1AN (hypoxia inducible factor 1 subunit alpha inhibitor): enables, IDA PMID:21177872; IEA

GO term: peptidyl-aspartic acid 3-dioxygenase activity
Catalysis of the reaction: protein L-aspartate + 2-oxoglutarate + O2 = protein 3-hydroxy-L-aspartate + succinate + CO2.
Identifier: GO:0062101
Synonyms: peptide-aspartate beta-dioxygenase activity
Parent terms: is a 2-oxoglutarate-dependent dioxygenase activity; is a catalytic activity, acting on a protein
